Gene set: TG(20:3n6/20:5(5Z,8Z,11Z,14Z,17Z)/20:4(8Z,11Z,14Z,17Z))
Species: Homo sapiens
Database: Harmonizome dataset HMDB Metabolites of Enzymes
Link: http://www.hmdb.ca/metabolites/HMDB53972
Set type: metabolite
Association: protein-metabolite associations by manual literature curation
Measurement: association by literature curation

Genes (34):
APOA1 APOA4 APOA5 APOB APOC3 APOE CD36 CEL CES1 CETP CPT1A CPT1B CPT2 DGAT1 DGAT2 LIPA LIPC LIPE LIPF LIPG LPL MGLL MOGAT1 MOGAT2 MOGAT3
MTTP P4HB PLB1 PNLIP PNLIPRP1 PNLIPRP2 PNPLA3 PNPLA4 SLC27A1
